Structure: secondary palate
Species: Mus musculus
Database: Alliance of Genome Resources curated wild-type expression
Identifier: EMAPA:18948
Parent terms: part of upper jaw
Child terms with annotated genes: soft palate (34); hard palate (46); palate epithelium (45); palate mesenchyme (27); palatal rugae (50); geschmacksstreifen (1)
Aspect: anatomical structure

Genes expressed here (130):
- Alx1 (ALX homeobox 1): (TS23, RT-PCR) PMID:29209830
- Cimap3 (ciliary microtubule associated protein 3): (TS22, RNA in situ) PMID:25080064
- Cdkn2c (cyclin dependent kinase inhibitor 2C): (TS22, RT-PCR) PMID:17177285; (TS21, RT-PCR) PMID:17177285
- Runx2 (runt related transcription factor 2): (TS23, RT-PCR) PMID:22022457; (TS21, RT-PCR) PMID:25382630; 3 more
- AY074887 (cDNA sequence AY074887): (TS24, western) PMID:16963447
- Elovl1 (ELOVL fatty acid elongase 1): (TS23, RT-PCR) PMID:21574244; (TS22, RT-PCR) PMID:21574244; 1 more
- E2f1 (E2F transcription factor 1): (TS21, RT-PCR) PMID:17177285; (TS22, RT-PCR) PMID:17177285
- Alpl (alkaline phosphatase, liver/bone/kidney): (TS23, RT-PCR) PMID:22022457; (TS22, RT-PCR) PMID:25382630; 1 more
- Notch1 (notch 1): (TS21, RT-PCR) PMID:25382630; (TS22, RT-PCR) PMID:25382630
- Slc9a1 (solute carrier family 9 (sodium/hydrogen exchanger), member 1): (TS22, RT-PCR) PMID:21574244; (TS21, RT-PCR) PMID:21574244; 1 more
- Memo1 (mediator of cell motility 1): (TS23, knock-in reporter) PMID:26746790
- Shh (sonic hedgehog signaling molecule): (TS23, RT-PCR) PMID:22022457; (TS22, RNA in situ) PMID:39831750; 4 more
- Bglap2 (bone gamma-carboxyglutamate protein 2): (TS21, RT-PCR) PMID:25382630; (TS22, RT-PCR) PMID:25382630; 1 more
- Srsf1 (serine and arginine-rich splicing factor 1): (TS24, immunohistochemistry) PMID:38200098
- Sox2 (SRY (sex determining region Y)-box 2): (TS25, knock-in reporter) PMID:17015430
- Sfn (stratifin): (TS21, RT-PCR) PMID:17177285; (TS21, RT-PCR) PMID:21574244; 3 more
- Sim2 (single-minded family bHLH transcription factor 2): (TS22, RNA in situ) PMID:38280850; (TS24, RNA in situ) PMID:8812055
- Trps1 (transcriptional repressor GATA binding 1): (TS22, RNA in situ) PMID:38280850
- Mapk14 (mitogen-activated protein kinase 14): (TS22, western) PMID:17177285; (TS21, western) PMID:17177285
- Fn1 (fibronectin 1): (TS26, immunohistochemistry) PMID:9482226
- Map2k2 (mitogen-activated protein kinase kinase 2): (TS21, RT-PCR) PMID:17177285; (TS22, RT-PCR) PMID:17177285
- Smad3 (SMAD family member 3): (TS22, immunohistochemistry) PMID:28912269
- Map7 (microtubule-associated protein 7): (TS26, RNA in situ) PMID:9745708; (TS24, RNA in situ) PMID:9745708
- Cyp26b1 (cytochrome P450, family 26, subfamily b, polypeptide 1): (TS22, RNA in situ) PMID:38280850
- Tmem26 (transmembrane protein 26): (TS23, RNA in situ) PMID:21980401
- Msx1 (msh homeobox 1): (TS24, northern) PMID:9870533
- Ccnd2 (cyclin D2): (TS22, RT-PCR) PMID:17177285; (TS21, RT-PCR) PMID:17177285
- Rnf11 (ring finger protein 11): (TS23, RT-PCR) PMID:21574244; (TS21, RT-PCR) PMID:21574244; 1 more
- Lyve1 (lymphatic vessel endothelial hyaluronan receptor 1): (TS22, RT-PCR) PMID:25382630; (TS21, RT-PCR) PMID:25382630
- Lrrc32 (leucine rich repeat containing 32): (TS22, immunohistochemistry) PMID:28912269
- Tgfb3 (transforming growth factor, beta 3): (TS26, RT-PCR) PMID:22223248; (TS22, immunohistochemistry) PMID:28912269
- Bglap (bone gamma carboxyglutamate protein): (TS23, RT-PCR) PMID:22022457; (TS22, RT-PCR) PMID:25382630; 1 more
- Col12a1 (collagen, type XII, alpha 1): (TS24, immunohistochemistry) PMID:8334298
- Rac2 (Rac family small GTPase 2): (TS21, RT-PCR) PMID:17177285; (TS22, RT-PCR) PMID:17177285
- Pak1 (p21 (RAC1) activated kinase 1): (TS22, RT-PCR) PMID:17177285; (TS21, RT-PCR) PMID:17177285
- Nr3c1 (nuclear receptor subfamily 3, group C, member 1): (TS23, immunohistochemistry); (TS24, RT-PCR) PMID:8274408
- Satb2 (special AT-rich sequence binding protein 2): (TS24, immunohistochemistry) PMID:25511173; (TS22, RNA in situ) PMID:38280850
- Prox1 (prospero homeobox 1): (TS22, RT-PCR) PMID:25382630; (TS21, RNA in situ) PMID:18465790; 1 more
- Evc2 (EvC ciliary complex subunit 2): (TS28, immunohistochemistry) PMID:27164562; (TS23, immunohistochemistry) PMID:27164562
- Zfhx4 (zinc finger homeodomain 4): (TS21, immunohistochemistry) PMID:39320016
- Mki67 (antigen identified by monoclonal antibody Ki 67): (TS24, immunohistochemistry) PMID:32253237
- Nr2f2 (nuclear receptor subfamily 2, group F, member 2): (TS22, RT-PCR) PMID:25382630; (TS21, RT-PCR) PMID:25382630
- Crebbp (CREB binding protein): (TS22, RT-PCR) PMID:17177285; (TS21, RT-PCR) PMID:17177285
- Eif3h (eukaryotic translation initiation factor 3, subunit H): (TS24, immunohistochemistry) PMID:38200098
- Paqr7 (progestin and adipoQ receptor family member VII): (TS23, RT-PCR) PMID:21574244; (TS21, RT-PCR) PMID:21574244; 1 more
- Thbs1 (thrombospondin 1): (TS25, RNA in situ) PMID:8400410
- Trio (triple functional domain (PTPRF interacting)): (TS25, immunohistochemistry) PMID:33754063; (TS28, RNA in situ) PMID:33754063; 5 more
- Tgfbi (transforming growth factor, beta induced): (TS24, RNA in situ) PMID:10913330
- Homer3 (homer scaffolding protein 3): (TS22, RNA in situ) PMID:32070057; (TS22, immunohistochemistry) PMID:32070057
- Cdkn1c (cyclin dependent kinase inhibitor 1C): (TS25, immunohistochemistry) PMID:11218061
- Smap2 (small ArfGAP 2): (TS21, RT-PCR) PMID:21574244; (TS23, RT-PCR) PMID:21574244; 1 more
- Dsc3 (desmocollin 3): (TS21, RT-PCR) PMID:23108156
- Mapk9 (mitogen-activated protein kinase 9): (TS21, western) PMID:17177285; (TS22, western) PMID:17177285
- Meox2 (mesenchyme homeobox 2): (TS23, RT-PCR) PMID:29209830; (TS22, RNA in situ) PMID:38280850
- Plxna4 (plexin A4): (TS23, RT-PCR) PMID:29209830
- Smad4 (SMAD family member 4): (TS21, RT-PCR) PMID:17177285; (TS22, RT-PCR) PMID:17177285
- Mapk3 (mitogen-activated protein kinase 3): (TS21, western) PMID:17177285; (TS22, western) PMID:17177285
- Irf6 (interferon regulatory factor 6): (TS22, RT-PCR) PMID:21574244; (TS21, RT-PCR) PMID:21574244; 1 more
- Nrdc (nardilysin convertase): (TS22, RT-PCR) PMID:21574244; (TS23, RT-PCR) PMID:21574244; 1 more
- Wnt4 (WNT family member 4): (TS21, RT-PCR) PMID:21574244; (TS22, RT-PCR) PMID:21574244; 1 more
- Kras (Kras proto-oncogene, GTPase): (TS21, RT-PCR) PMID:17177285; (TS22, RT-PCR) PMID:17177285
- Krt76 (keratin 76): (TS28, knock-in reporter) PMID:25340345
- Gsk3b (glycogen synthase kinase 3 beta): (TS28, knock-in reporter) PMID:23185619
- Rreb1 (ras responsive element binding protein 1): (TS22, RNA in situ) PMID:34897389
- Pecam1 (platelet/endothelial cell adhesion molecule 1): (TS21, RT-PCR) PMID:25382630; (TS22, RT-PCR) PMID:25382630
- Rad54b (RAD54 homolog B (S. cerevisiae)): (TS24, immunohistochemistry) PMID:28232668
- Cfap57 (cilia and flagella associated protein 57): (TS22, RT-PCR) PMID:21574244; (TS23, RT-PCR) PMID:21574244; 1 more
- Fscn1 (fascin actin-bundling protein 1): (TS24, RNA in situ) PMID:15465486
- Igf2 (insulin-like growth factor 2): (TS26, RNA in situ) PMID:11139285
- Map3k1 (mitogen-activated protein kinase kinase kinase 1): (TS22, RT-PCR) PMID:17177285; (TS21, RT-PCR) PMID:17177285
- Ihh (Indian hedgehog): (TS23, RT-PCR) PMID:22022457
- Acvrl1 (activin A receptor, type II-like 1): (TS21, RT-PCR) PMID:25382630; (TS22, RT-PCR) PMID:25382630
- Hoxc4 (homeobox C4): (TS27, immunohistochemistry) PMID:26718736
- Homer2 (homer scaffolding protein 2): (TS22, RNA in situ) PMID:32070057; (TS22, immunohistochemistry) PMID:32070057
- Six1 (sine oculis-related homeobox 1): (TS21, immunohistochemistry) PMID:39320016
- Gad1 (glutamate decarboxylase 1): (TS22, RT-PCR) PMID:20333300; (TS21, RT-PCR) PMID:20333300
- Adcy2 (adenylate cyclase 2): (TS22, RT-PCR) PMID:23975680
- Fgf10 (fibroblast growth factor 10): (TS21, RNA in situ) PMID:18393307
- Inhba (inhibin beta-A): (TS22, RNA in situ) PMID:38280850
- Bmpr1a (bone morphogenetic protein receptor, type 1A): (TS21, RNA in situ) PMID:21185278
- Col1a2 (collagen, type I, alpha 2): (TS21, RT-PCR) PMID:25382630; (TS22, RT-PCR) PMID:25382630
- Serpine2 (serine (or cysteine) peptidase inhibitor, clade E, member 2): (TS22, RNA in situ) PMID:8306878
- Efnb2 (ephrin B2): (TS22, RNA in situ) PMID:38280850
- Adamts2 (ADAM metallopeptidase with thrombospondin type 1 motif 2): (TS21, immunohistochemistry) PMID:36124393; (TS26, immunohistochemistry) PMID:36124393; 1 more
- Twist1 (twist basic helix-loop-helix transcription factor 1): (TS24, immunohistochemistry) PMID:18697225
- Ptch1 (patched 1): (TS23, RT-PCR) PMID:22022457
- Hspb1 (heat shock protein family B (small) member 1): (TS21, RT-PCR) PMID:17177285; (TS22, RT-PCR) PMID:17177285
- Col1a1 (collagen, type I, alpha 1): (TS23, RT-PCR) PMID:22022457; (TS26, immunohistochemistry) PMID:36124393; 6 more
- Bmp2 (bone morphogenetic protein 2): (TS21, RNA in situ) PMID:18393307
- Gli1 (GLI-Kruppel family member GLI1): (TS23, RT-PCR) PMID:22022457
- Slc2a1 (solute carrier family 2 (facilitated glucose transporter), member 1): (TS23, RT-PCR) PMID:21574244; (TS21, RT-PCR) PMID:21574244; 1 more
- Nfatc4 (nuclear factor of activated T cells, cytoplasmic, calcineurin dependent 4): (TS21, RT-PCR) PMID:17177285; (TS22, RT-PCR) PMID:17177285
- Bcl11b (B cell leukemia/lymphoma 11B): (TS24, immunohistochemistry) PMID:25511173
- Bnc2 (basonuclin zinc finger protein 2): (TS24, knock-in reporter) PMID:19706529
- Mapk13 (mitogen-activated protein kinase 13): (TS22, RT-PCR) PMID:17177285; (TS21, RT-PCR) PMID:17177285
- Rbbp6 (retinoblastoma binding protein 6, ubiquitin ligase): (TS24, immunohistochemistry) PMID:38200098
- Sox9 (SRY (sex determining region Y)-box 9): (TS23, immunohistochemistry) PMID:36124393; (TS21, immunohistochemistry) PMID:36124393; 2 more
- Map3k5 (mitogen-activated protein kinase kinase kinase 5): (TS21, RT-PCR) PMID:17177285; (TS22, RT-PCR) PMID:17177285
- Pde4b (phosphodiesterase 4B, cAMP specific): (TS22, RT-PCR) PMID:23975680
- Smad2 (SMAD family member 2): (TS22, immunohistochemistry) PMID:28912269
- Map1lc3a (microtubule-associated protein 1 light chain 3 alpha): (TS22, immunohistochemistry) PMID:23052835
- Gabrb3 (GABRB3, gamma-aminobutyric acid type A receptor subunit beta 3): (TS21, RT-PCR) PMID:20333300; (TS22, RT-PCR) PMID:20333300
- Plk3 (polo like kinase 3): (TS21, RT-PCR) PMID:21574244; (TS23, RT-PCR) PMID:21574244; 1 more
- Rb1 (RB transcriptional corepressor 1): (TS22, RT-PCR) PMID:17177285; (TS21, RT-PCR) PMID:17177285
- Araf (Araf proto-oncogene, serine/threonine kinase): (TS22, RT-PCR) PMID:17177285; (TS21, RT-PCR) PMID:17177285
- Mapk8 (mitogen-activated protein kinase 8): (TS22, western) PMID:17177285; (TS21, western) PMID:17177285
- Shox2 (SHOX homeobox 2): (TS21, RNA in situ) PMID:39831750; (TS21, RNA in situ) PMID:18393307; 3 more
- Rps26 (ribosomal protein S26): (TS24, immunohistochemistry) PMID:28232668
- Tbx1 (T-box 1): (TS24, knock-in reporter) PMID:20816801
- Acta2 (actin alpha 2, smooth muscle, aorta): (TS21, RT-PCR) PMID:25382630; (TS22, RT-PCR) PMID:25382630
- Casp3 (caspase 3): (TS24, immunohistochemistry) PMID:32253237
- Homer1 (homer scaffolding protein 1): (TS22, RNA in situ) PMID:32070057; (TS22, immunohistochemistry) PMID:32070057
- Prickle1 (prickle planar cell polarity protein 1): (TS22, RNA in situ) PMID:38280850
- Ccdc80 (coiled-coil domain containing 80): (TS27, RNA in situ) PMID:15325258
- Cdc42 (cell division cycle 42): (TS21, RT-PCR) PMID:17177285; (TS22, RT-PCR) PMID:17177285
- Timp2 (tissue inhibitor of metalloproteinase 2): (TS22, RNA in situ) PMID:9285822
- Max (Max protein): (TS22, RT-PCR) PMID:17177285; (TS21, RT-PCR) PMID:17177285
- Tbx22 (T-box 22): (TS22, RNA in situ) PMID:26746790; (TS22, RNA in situ) PMID:39831750; 2 more
- Nrp1 (neuropilin 1): (TS22, RNA in situ) PMID:38280850
- Atf2 (activating transcription factor 2): (TS22, RT-PCR) PMID:17177285; (TS21, RT-PCR) PMID:17177285
- Mapk1 (mitogen-activated protein kinase 1): (TS22, western) PMID:17177285; (TS21, western) PMID:17177285
- Gnat3 (G protein subunit alpha transducin 3): (TS26, immunohistochemistry) PMID:10212310
- Ankrd11 (ankyrin repeat domain 11): (TS22, immunohistochemistry) PMID:33996804; (TS27, immunohistochemistry) PMID:33996804
- Tbx15 (T-box 15): (TS21, immunohistochemistry) PMID:36124393; (TS23, immunohistochemistry) PMID:36124393
- Sp7 (Sp7 transcription factor 7): (TS24, immunohistochemistry) PMID:31765609; (TS22, immunohistochemistry) PMID:33996804; 5 more
- Dsp (desmoplakin): (TS21, RT-PCR) PMID:23108156
- Colec10 (collectin sub-family member 10): (TS26, immunohistochemistry) PMID:28301481
- Bmp3 (bone morphogenetic protein 3): (TS24, RNA in situ) PMID:10716617
- Bsg (basigin): (TS24, immunohistochemistry) PMID:20369361
- Ephb4 (Eph receptor B4): (TS22, RT-PCR) PMID:25382630; (TS21, RT-PCR) PMID:25382630

Further genes annotated to more specific terms (101):
Adamtsl5 Ano1 Anp32b Arhgap29 Ascl1 Avil Axin2 Barx1 Bmp4 Bmp5 Bmp6 Bnc1 Boc Cdh1 Celsr1 Col5a2 Cst6 Ctnnb1 Cyria Dcn Ddc Efna1 Efna2 Epha1 Epha2
Epha3 Epha4 Epha5 Epha7 Epha8 Ephb1 Etv4 Etv5 Fgf16 Fgf18 Fgf2 Fgf3 Fgf6 Fgf7 Fgf8 Fgf9 Fgfr1 Fgfr2 Fgfr3 Fgfr4 Fosl2 Foxf1 Foxf2 Gli2 Gli3
Hes6 Hhip Ibsp Il11ra1 Jag1 Krt10 Krt14 Lama3 Lgals7 Loxl3 Maob Mdk Mir200b Myod1 Ncam1 Pax9 Pcna Pitx2 Prrx1 Ptch2 Ptn Pygm Ror2 Runx1 Runx3
Sbsn Scube3 Sdc1 Sfrp5 Six2 Smo Snap25 Sprr1a Spry1 Spry2 Spry4 Sult2a1 Tas2r131 Tgfb1 Tmem14c Tnc Tpbg Trp63 Uchl1 Vangl2 Vim Wnt11 Wnt5a Wnt6 Zeb1
Zeb2
